# Depyrimidination

Organism: Rattus norvegicus
Source: Reactome, Enrichment Map gene sets
Note: members projected from human orthologs

Genes (8):
- Mbd4 (methyl-CpG binding domain 4 DNA glycosylase)
- Neil1 (nei-like DNA glycosylase 1)
- Neil2 (nei-like DNA glycosylase 2)
- Nthl1 (nth-like DNA glycosylase 1)
- Ogg1 (8-oxoguanine DNA glycosylase)
- Smug1 (single-strand-selective monofunctional uracil-DNA glycosylase 1)
- Tdg (thymine-DNA glycosylase)
- Ung (uracil-DNA glycosylase)

Identifier: 10184199
